Organism: Arabidopsis thaliana
Source: singleCellBase
Tissue: Root

Markers, PMID 30913408 (6):
- MES15 (methyl esterase 15)
- EXPA7 (expansin A7)
- ADF8 (actin depolymerizing factor 8)
- TPR14 (tetratricopeptide repeat (TPR)-containing protein)
- GH9C1 (glycosyl hydrolase 9C1)
- SHV2 (COBRA-like extracellular glycosyl-phosphatidyl inositol-anchored protein family)

Cell type: Trichoblast, Root
Papers: Spatiotemporal Developmental Trajectories in the Arabidopsis Root Revealed Using High-Throughput Single-Cell RNA Sequencing
